# epidermis morphogenesis

Organism: Caenorhabditis elegans
Source: Gene Ontology annotations
Aspect: biological process
Evidence codes: IEA electronic annotation; IGI genetic interaction; IMP mutant phenotype

The process in which the anatomical structures of the epidermis are generated and organized. The epidermis is the outer epithelial layer of an animal, it may be a single layer that produces an extracellular material (e.g. the cuticle of arthropods) or a complex stratified squamous epithelium, as in the case of many vertebrate species.

Genes annotated directly (8):
- alr-1 (Homeobox ARX homolog alr-1): involved in, IMP (occurs in anterior hypodermis) PMID:16055504
- dsh-1 (DiSHevelled related): involved in, IEA
- dsh-2 (DiSHevelled related): involved in, IEA
- gpn-1 (GlyPicaN): involved in, IGI with efn-4, kal-1 PMID:16677626
- kal-1 (WAP-type 'four-disulfide core): involved in, IMP PMID:11874923
- mig-5 (Segment polarity protein dishevelled homolog mig-5): involved in, IMP PMID:16899238; IEA
- sdn-1 (Syndecan;putative syndecan): involved in, IGI with efn-4 PMID:16677626; IGI with kal-1 PMID:16677626; IMP PMID:16677626
- vab-23 (C4H2-type domain-containing protein): involved in, IMP PMID:19799893

Identifier: GO:0048730
Parent terms: is a morphogenesis of an epithelium; part of epidermis development
